neurodevelopmental abnormality
Homo sapiens, Harmonizome dataset GWASdb SNP-Phenotype Associations

A deviation from normal of the neurological development of a child, which may include any or all of the aspects of the development of personal, social, gross or fine motor, and cognitive abilities. (Human Phenotype Ontology, HP_0012759)

Link: http://jjwanglab.org/gwasdb/gwasdb2/gwasdb2/go_trait/HP:0012759
Set type: phenotype
Association: gene-phenotype associations by manual GWAS curation
Measurement: genetic association by data aggregation from genome-wide association and other genetic association studies

Genes (112):
MYO18B PCSK6 NDST4 COL4A2 DAZAP1 ZFYVE28 SLC9C2 CUBN GPC3 CDK1 PRKCH FBXL18 MNS1 CIDEC NOS1AP OPA3 NALF1 NLRP3 PAMR1 VGLL4 ATXN10 TEX9 OBP2A STAP1 SLC39A8
ADAMTSL1 CERK WASHC5 ADAMTS5 OXR1 CCDC102B ELP4 HYCC1 RCAN3 GABPB1 PIAS4 NT5C3A PTPRM TKT CRBN PREP HNF1A SPATA13 COX7B2 HHLA2 NUAK1 LRBA PLEKHA1 ZNF385B CLSTN2
ZNF385D DPYSL3 TAFA1 TP63 GRK5 KCNT2 CYRIB E2F8 TACR1 ZNF512 MEGF6 FHOD3 RAB11FIP4 SGCZ CNTNAP2 THSD4 RPA1 ADGB TMEM87B FOXP1 GRID2 MAGI1 PRKCB CACNA2D1 CCDC82
CNTN5 SHISA9 UGT2B4 FILIP1 TRPA1 ARHGEF16 CENPC LILRP2 GJA1 GTPBP10 LTBP1 HCRTR1 MMP7 CERS6 SAMD3 WWOX CACNA1D CSE1L DCDC2 CHN2 MGMT DRC8 PTPN22 RYR3 GRIK1
SEMA6D MICAL2 ANXA10 PKHD1 IMMP2L ZFP28 SLC30A8 DPYD RNF182 LDLRAD4 DNAH5 DGKH
